THZ-P1-2
Homo sapiens, Probes & Drugs

Targets (4):
- PIKFYVE (phosphoinositide kinase, FYVE-type zinc finger containing): biochemical pActivity 7.4
- PIP4K2B (phosphatidylinositol-5-phosphate 4-kinase type 2 beta): inhibitor; covalent; biochemical pActivity 5.23
- PIP4K2A (phosphatidylinositol-5-phosphate 4-kinase type 2 alpha): inhibitor; covalent; biochemical pActivity 6.02
- PIP4K2C (phosphatidylinositol-5-phosphate 4-kinase type 2 gamma): inhibitor; covalent; biochemical pActivity 8.32
